Organism: Drosophila melanogaster
Source: Alliance of Genome Resources curated wild-type expression

Genes expressed here (3):
- Abd-B: (pupal stage, immunohistochemistry) PMID:26259679
- nub (nubbin): (embryonic stage 12, RNA in situ) PMID:1685891; (embryonic stage 13, RNA in situ) PMID:1685891
- pdm2 (POU domain protein 2): (embryonic stage 12, RNA in situ) PMID:1685891; (embryonic stage 13, RNA in situ) PMID:1685891

Further genes annotated to more specific terms (6):
abd-A, CCAP-R, esg, T48, Tdc2, Ubx

Structure: abdominal segment 6
Sixth most anterior segment of the abdomen.
Identifier: FBbt:00000027
Parent terms: is a anterior abdominal segment
Child terms with annotated genes: embryonic abdominal segment 6 (3); larval abdominal segment 6 (1); adult abdominal segment 6 (1); abdominal segment 6 anterior compartment (1)
